negative regulation of complement-dependent cytotoxicity
Bos taurus, Gene Ontology annotations

Any process that stops, prevents or reduces the frequency, rate or extent of complement-dependent cytotoxicity.

Identifier: GO:1903660
Synonyms: down regulation of complement-dependent cytotoxicity; down-regulation of complement-dependent cytotoxicity; downregulation of complement-dependent cytotoxicity
Parent terms: is a negative regulation of cell killing; is a regulation of complement-dependent cytotoxicity
Regulates: negatively regulates complement-dependent cytotoxicity
Aspect: biological process
Evidence codes: IEA electronic annotation; ISS sequence or structural similarity

Genes annotated directly (3):
- IL4 (interleukin 4): involved in, IEA
- IL13 (interleukin 13): involved in, IEA
- CLU (clusterin): involved in, ISS
